ENTREP3 (Homo sapiens): relations recorded in curated interaction databases

ENTREP3 interacts with ABCA2 (BioGRID) [PMID 33961781]; ABCD4 (IntAct/BioGRID) [PMID 28514442]; ABRAXAS2 (IntAct/BioGRID) [PMID 28514442]; ACP2 (IntAct/BioGRID) [PMID 26186194, 28514442]; ADGRL1 (IntAct/BioGRID) [PMID 28514442]; AMFR (IntAct/BioGRID) [PMID 28514442]; ANKRD13A (IntAct/BioGRID) [PMID 26186194, 28514442, 33961781]; ANKRD13D (IntAct/BioGRID) [PMID 26186194, 28514442, 33961781]; ASGR2 (BioGRID) [PMID 26186194]; BABAM1 (IntAct/BioGRID) [PMID 28514442]; BABAM2 (IntAct/BioGRID) [PMID 28514442]; BAG3 (IntAct/BioGRID) [PMID 28514442]; BTN2A1 (BioGRID) [PMID 26186194]; BTN2A2 (IntAct/BioGRID) [PMID 26186194, 28514442]; C3orf52 (BioGRID) [PMID 33961781]; CAPN15 (IntAct/BioGRID) [PMID 28514442]; CD79B (IntAct/BioGRID) [PMID 28514442, 33961781]; CFAP74 (BioGRID) [PMID 26186194]; CHRNA4 (BioGRID) [PMID 33961781]; CHRNA9 (BioGRID) [PMID 26186194]; CHRND (IntAct/BioGRID) [PMID 28514442, 33961781]; CLEC12B (BioGRID) [PMID 33961781]; CLEC2D (IntAct/BioGRID) [PMID 28514442, 33961781]; CLRN2 (BioGRID) [PMID 33961781]; COLEC12 (IntAct/BioGRID) [PMID 28514442].
ENTREP3 interacts with CTDNEP1 (IntAct/BioGRID) [PMID 28514442]; CUEDC1 (IntAct/BioGRID) [PMID 28514442]; DHRS7 (IntAct/BioGRID) [PMID 28514442]; EDA (IntAct/BioGRID) [PMID 28514442]; ENTREP1 (IntAct/BioGRID) [PMID 26186194, 28514442, 33961781]; EPN1 (BioGRID) [PMID 33961781]; EVA1C (BioGRID) [PMID 26186194]; FNDC3B (IntAct/BioGRID) [PMID 28514442]; FSHR (IntAct/BioGRID) [PMID 28514442, 33961781]; GABRE (BioGRID) [PMID 26186194]; GP1BB (IntAct/BioGRID) [PMID 28514442]; GPM6A (BioGRID) [PMID 26186194]; GPR21 (IntAct/BioGRID) [PMID 28514442, 33961781]; GPR52 (BioGRID) [PMID 26186194]; HBB (BioGRID) [PMID 26186194]; HECW1 (IntAct/BioGRID) [PMID 28514442, 33961781]; HECW2 (IntAct/BioGRID) [PMID 26186194, 28514442, 33961781]; HERC3 (IntAct/BioGRID) [PMID 26186194, 28514442]; HERC4 (IntAct/BioGRID) [PMID 28514442]; HFE (BioGRID) [PMID 33961781]; HLA-E (BioGRID) [PMID 26186194]; HSPA8 (BioGRID) [PMID 26186194]; HTR3C (BioGRID) [PMID 26186194]; IL17RA (BioGRID) [PMID 33961781]; ITCH (IntAct/BioGRID) [PMID 26186194, 28514442, 33961781].
ENTREP3 interacts with KCNMB3 (BioGRID) [PMID 33961781]; KCNS3 (IntAct/BioGRID) [PMID 28514442, 33961781]; KCNT2 (IntAct/BioGRID) [PMID 28514442]; KLRG2 (IntAct/BioGRID) [PMID 28514442]; LMBR1 (IntAct/BioGRID) [PMID 28514442]; LMBR1L (BioGRID) [PMID 31073040]; LRP10 (IntAct/BioGRID) [PMID 28514442]; LRP12 (IntAct/BioGRID) [PMID 28514442]; LRP3 (BioGRID) [PMID 33961781]; MARCHF4 (BioGRID) [PMID 33961781]; MPPE1 (IntAct/BioGRID) [PMID 28514442, 33961781]; NEDD4 (IntAct/BioGRID) [PMID 26186194, 28514442, 33961781]; NEDD4L (IntAct/BioGRID) [PMID 26186194, 28514442, 33961781]; NKAIN1 (BioGRID) [PMID 33961781]; NPLOC4 (IntAct/BioGRID) [PMID 28514442]; OR10H2 (BioGRID) [PMID 33961781]; PCDHGA5 (IntAct/BioGRID) [PMID 28514442, 33961781]; PCDHGC4 (BioGRID) [PMID 33961781]; PCDHGC5 (BioGRID) [PMID 33961781]; PCNX3 (IntAct/BioGRID) [PMID 28514442]; PDE3B (IntAct/BioGRID) [PMID 28514442]; PDZD8 (IntAct/BioGRID) [PMID 28514442]; PIGA (IntAct/BioGRID) [PMID 28514442]; PTCHD3 (BioGRID) [PMID 33961781]; PTGER3 (BioGRID) [PMID 26186194].
ENTREP3 interacts with RABEP2 (BioGRID) [PMID 33961781]; RABGEF1 (IntAct/BioGRID) [PMID 28514442]; RBCK1 (BioGRID) [PMID 33961781]; RHBDD1 (IntAct/BioGRID) [PMID 28514442]; RHBDD3 (IntAct/BioGRID) [PMID 26186194, 28514442, 33961781]; RNF111 (IntAct/BioGRID) [PMID 28514442]; RNF31 (BioGRID) [PMID 33961781]; SCN4A (BioGRID) [PMID 33961781]; SCRIB (IntAct) [PMID 24550280]; SETD7 (BioGRID) [PMID 26186194]; SIDT2 (BioGRID) [PMID 33961781]; SLC12A4 (IntAct/BioGRID) [PMID 28514442]; SLC27A3 (IntAct/BioGRID) [PMID 28514442]; SLC30A1 (IntAct/BioGRID) [PMID 28514442]; SLC47A1 (IntAct/BioGRID) [PMID 28514442]; SMO (IntAct/BioGRID) [PMID 28514442]; SMPD2 (IntAct/BioGRID) [PMID 28514442]; SNTA1 (BioGRID) [PMID 15123239]; SPINT2 (IntAct/BioGRID) [PMID 26186194, 28514442, 33961781]; ST7 (IntAct/BioGRID) [PMID 28514442]; ST7L (IntAct/BioGRID) [PMID 28514442]; TAX1BP1 (BioGRID) [PMID 33961781]; TEX28 (IntAct/BioGRID) [PMID 28514442, 33961781]; TEX28P1 (IntAct/BioGRID) [PMID 28514442, 33961781]; TEX28P2 (IntAct/BioGRID) [PMID 28514442, 33961781].
ENTREP3 interacts with TMEM179B (IntAct/BioGRID) [PMID 28514442]; TMEM276 (BioGRID) [PMID 26186194, 28514442]; TMEM9B (IntAct/BioGRID) [PMID 28514442, 33961781]; TOP3B (BioGRID) [PMID 35748872]; TPM2 (BioGRID) [PMID 26186194]; TRIM32 (IntAct/BioGRID) [PMID 28514442]; TRIP10 (IntAct/BioGRID) [PMID 28514442]; TRIP6 (BioGRID) [PMID 33961781]; TSPAN17 (IntAct/BioGRID) [PMID 26186194, 28514442, 33961781]; TSPAN3 (IntAct/BioGRID) [PMID 26186194, 28514442]; TTYH1 (BioGRID) [PMID 33961781]; UBASH3B (BioGRID) [PMID 33961781]; UBXN7 (IntAct/BioGRID) [PMID 28514442]; UFD1 (IntAct/BioGRID) [PMID 28514442]; UQCRH (IntAct/BioGRID) [PMID 25416956]; UTRN (IntAct/BioGRID) [PMID 28514442]; VCP (IntAct/BioGRID) [PMID 28514442]; WWOX (IntAct/BioGRID) [PMID 15064722, 26186194, 28514442, 33961781]; WWP1 (IntAct/BioGRID) [PMID 26186194, 28514442, 33961781]; YAP1 (IntAct/BioGRID) [PMID 26186194, 35044719]; ZDHHC12 (BioGRID) [PMID 33961781]; ZFTRAF1 (IntAct/BioGRID) [PMID 26186194, 28514442]; ZNRF4 (IntAct/BioGRID) [PMID 28514442, 33961781].